Set: AKT3 human kinase ARCHS4 coexpression
Species: Homo sapiens
Database: Enrichr library ARCHS4 Kinases Coexp
Set type: genes whose expression correlates most with the named gene across public RNA-seq samples
Resource: http://amp.pharm.mssm.edu/archs4

Genes (299):
ABI2, ACRV1, ACSL6, ADAM22, ADCY1, ADD2, ADGRB3, ADGRL3, AGAP1, AHDC1, AJAP1, AK5, AKAP11, AKAP6, AKAP9, AMER2, ANK2, ANK3, APBA1, APBA2, APC, APC2, APP, ARHGAP21, ARHGAP32,
ARHGEF12, ARHGEF9, ARNT2, ASH1L, ASTN1, ATP2B2, ATP2B3, ATP6V1G2, ATP8A2, ATP9A, ATRNL1, B3GAT1, BACE1, BICD1, BLTP1, BMPR2, BRSK2, BSN, C14orf132, C1orf226, CACNA1B, CACNA1E, CACNA2D1, CACNB4, CADM2,
CADM3, CALM1, CAMSAP2, CCDC88A, CCSAP, CDK5R1, CDKL5, CDR1, CELF3, CELF5, CEP170, CHL1, CHN1, CHRNB2, CLASP2, CLIP3, CLVS2, CNKSR2, CNTN1, CORO2B, CSRNP3, CTNNA2, CTNND2, DCLK1, DCLK2,
DENND5B, DGKB, DGKI, DIP2C, DIRAS1, DIRAS2, DLG2, DLG4, DLGAP1, DNAJC6, DNM3, DOCK3, DOK6, DPYSL2, DPYSL3, DST, DYNC1H1, DYNC1LI2, DZIP1, EFR3B, ELAVL4, ELMOD1, ENC1, EPB41L3, ERC1,
FAM131B, FAM168A, FAM3A, FAT3, FAT4, FAXC, FMNL2, FOXG1, FRMPD4, FRRS1L, FUT9, GABBR1, GABRA1, GABRA4, GABRB1, GALNT8, GDI1, GNAO1, GPRIN1, GRIA1, GRIA2, GRIN2A, GRIN2B, GRM5, GUCY1A2,
HECTD4, HECW1, HSPA12A, HYDIN2, IDS, INPP5F, INSYN1, ITSN1, JPH4, KALRN, KATNAL1, KBTBD11, KCNA1, KCNA2, KCNH1, KCNMA1, KCNQ2, KCNQ3, KCNS2, KIAA1549L, KIDINS220, KIF1A, KIF1B, KIF21A, KIF3C,
KIF5A, KIF5C, LONRF2, LRRC7, MACF1, MAN1A2, MAP1A, MAP1B, MAP2, MAPK10, MAPT, MCF2L, MPDZ, MPPED1, MRTFB, MTCL3, MTURN, MYEF2, MYO5A, MYO9A, MYT1L, NAPB, NBEA, NCAM1, NCAN,
NCS1, NDFIP1, NDRG4, NFASC, NFIA, NFIB, NMNAT2, NSG2, NTRK3, NUDT3, NYAP1, OPCML, PAFAH1B1, PAK3, PCDH9, PCDHGC5, PCLO, PDE10A, PEAK1, PEG3, PEX5L, PGBD5, PHF24, PIP4K2B, PLCB1,
PLXNA2, PLXNA4, PNMA2, POU3F3, PPFIA2, PPM1L, PPP2R2B, PPP2R2C, PREPL, PRKCA, PSD3, PTPRD, QKI, RAB6B, RABGAP1, RALGAPA1, RAP2A, RAPGEF5, RASAL2, RASGRF2, RBFOX1, RBFOX2, RGS7, RIMKLA, RIMS1,
RIMS3, RORB, RP3-403A15.5, RTN4, RUFY3, SCAMP5, SCD5, SCN1A, SCN2A, SCN3A, SCN3B, SCN8A, SCRN1, SECISBP2L, SEPTIN3, SETBP1, SGIP1, SHC3, SLC1A2, SLC24A2, SLC4A10, SLC6A17, SLC8A1, SNAP25, SNAP91,
SORT1, SPAG9, SPIRE1, SPOCK1, SPTAN1, SPTBN4, SRGAP3, ST8SIA3, STOX2, STXBP1, STXBP5L, SULT4A1, SV2A, SV2B, SYN2, SYNE1, SYT1, SYT11, SYT16, TANC2, TAOK1, TCF4, TENM4, TMEM178B, TMOD2,
TNKS, TRIM2, TSHZ1, TSPYL4, TTBK1, TTBK2, TTC3, TTLL7, TUB, TUBA1A, UNC13A, UNC5A, UNC80, WASF3, WDFY3, XPR1, YWHAG, ZBTB18, ZFP62, ZNF365, ZNF483, ZNF532, ZNF704, ZYG11B
